Organism: Homo sapiens
Source: ChEA3 tissue library, endocrine glands
Content: genes co-expressed with the factor in samples of this tissue

Co-expressed genes (300):
RP11-10O17.1, DPY19L2P2, BCLAF3, SCAND2P, L1TD1, ESCO1, RP3-449O17.1, ZNF470, ZNF708, DMGDH, ZC3H6, KYNU, MYOZ3, ZNF660, MRE11, CCDC167, TMEM67, HDAC4, SYTL4, NWD1, ZNF780A, AFG2A, KIAA2012, ZNF321P, CROCCP3,
PER2, TMEM154, DLEU1, C9orf85, CNKSR3, ICA1L, OPHN1, GUSBP2, SLC30A4, GADL1, ZNF493, IAPP, SCML4, RP11-503N18.5, SUZ12P1, VMAC, MYLK3, IKZF3, FTO, AC129778.2, MSANTD1, STMND1, C4BPB, SRD5A1, B3GNT4,
OLA1P3, CYP3A5, WDR89, RRN3P1, ZNF90P1, CTD-2184D3.1, CHAF1B, ROCK1P1, CA14, ZNF492, IGFL4, SLC38A9, RDH16, ZNF264, UTS2B, AC006386.1, AC012005.1, OSBPL6, INO80C, SPAAR, DELEC1, CTD-2062F14.2, POLN, RPS26P3, RNFT2,
KLRG1, PAG1, ADCY10P1, DECR2, ADD2, GPATCH2, KLRD1, ZNF584, ZNF891, AC073065.3, ARMH4, FAXC, DNASE1, EFCAB12, RP11-280O24.3, RP11-382D8.5, EFCAB3, TBPL2, DET1, RP11-209A2.1, AC010886.2, CTD-2026D20.3, TACR2, FZD3, YAF2,
TEDDM1, NR5A2, NPAS3, KCNC2, TVP23C, CACNB4, SMC5, CHRM2, NSUN6, TNFRSF17, SRRD, NUCLEOLINP1, PPHLN1, FRK, CD180, CHL1, ALDH8A1, CTC-512J14.7, ADGRG4, TRPM8, RP11-560G2.2, A1BG, TMEM182, DCC, ANKRD62,
MTX1, CTD-2301A4.1, CYP4F22, C2orf81, RP11-254B13.4, MLANA, GOLGA6L22, CACNA1F, ODF2L, ATXN3, C4BPA, TMEM236, ASB3, UBN2, RILPL2, C9orf78, RP11-69M1.3, CHEK2, RP11-522B15.6, TPTE2P2, CTD-2179L22.1, MTRFR, RP11-606M12.1, NINJ2, ZBTB8B,
ZNF154, B9D1, ABI2, CACNA1G, RP11-745A24.2, WHAMMP3, GGTA1P, MYB, SPINK1, AC083899.1, CTD-2245F17.3, ZNF234, HSD17B2, MBD5, BRWD1, NTRK3, SYDE2, HNRNPA1P40, PDP2, ZNF273, GCC1, UBBP1, RPL29P19, MYT1L, TMEM156,
CA5A, TENT5C, RP3-370M22.8, ASB18, MTCO1P14, RP11-848P1.9, ZNF141, SAMD15, MRPS9, RSPH10B, RP11-557J10.3, DUXAP7, MINDY2, FGF13, DNAJC24, NDUFAF3, RP11-404O13.4, ABCC9, NQO2, HYLS1, SBF2, GABRA3, RBM28, OAS1, TNIP3,
MROH7, ZNF284, DHX29, LYSET, ZNF595, SCHIP1, ZNF383, GPR12, TLR6, CES3, ZNF562, RP11-69H7.2, CTD-2545G14.7, MOV10L1, TFR2, TBC1D8B, CHST12, RP5-827C21.1, USP6, RSPH10B2, GUSBP3, ZNF99, TAF1, GMEB1, ZC3H11D,
RIC3, MAGEB10, SLC7A14, CCDC125, WDR73, TBC1D27P, ZNF605, RP1-283E3.4, NOS1, ZDHHC12, NCBP3, GPN2, CCDC144A, ZNF596, METTL8, ZNF37BP, AC063976.7, B4GALNT2, DAMA-236L13.20, FAM204A, LRCH3, RTL8C, IL1RAP, HSPB9, FAM216A,
FAM217B, GADD45G, RP11-353H3.1, ATP1B4, STAG1, CDKN2D, ETF1P2, DHRS7B, AFF3, TMEM45A, GNRHR2, DOCK7, MRPS17P1, CRLF2, PGM5P2, TTC28, ADAMTSL3, PIGL, SYNJ2BP-COX16, MGA, RP11-25I15.1, GPALPP1, FSIP2, FAM221A, RP11-475C16.1,
NEGR1, AKR1B15, KLF4, RDH5, FAM241A, ZNF425, CABYR, ZNF557, ZNF124, RP11-386I23.1, UQCRHL, MDM4, MEI1, GRIA3, AMDHD1, DNAAF4, RFX4, NOPCHAP1, ZNF91, CFAP54, SNX29P2, ZNF585A, USP38, THUMPD1, KLHL7

Transcription factor: ZNF519 (zinc finger protein 519)
